Organism: Mus musculus
Source: miEAA, GO Annotations indirect mature

microRNAs (54):
- mmu-miR-105
- mmu-miR-124-3p
- mmu-miR-129-1-3p
- mmu-miR-129-2-3p
- mmu-miR-129-5p
- mmu-miR-150-5p
- mmu-miR-15a-5p
- mmu-miR-181a-5p
- mmu-miR-182-5p
- mmu-miR-1896
- mmu-miR-1971
- mmu-miR-1981-5p
- mmu-miR-223-3p
- mmu-miR-291a-3p
- mmu-miR-294-3p
- mmu-miR-295-3p
- mmu-miR-29a-3p
- mmu-miR-302a-3p
- mmu-miR-302b-3p
- mmu-miR-302d-3p
- mmu-miR-3064-5p
- mmu-miR-3076-5p
- mmu-miR-3085-3p
- mmu-miR-30e-5p
- mmu-miR-3110-5p
- mmu-miR-323-3p
- mmu-miR-324-3p
- mmu-miR-335-3p
- mmu-miR-338-3p
- mmu-miR-340-5p
- mmu-miR-344d-3p
- mmu-miR-344e-3p
- mmu-miR-3971
- mmu-miR-410-3p
- mmu-miR-466b-3p
- mmu-miR-466c-3p
- mmu-miR-466d-5p
- mmu-miR-466i-5p
- mmu-miR-466k
- mmu-miR-466l-5p
- mmu-miR-466p-3p
- mmu-miR-493-3p
- mmu-miR-494-3p
- mmu-miR-5101
- mmu-miR-5107-5p
- mmu-miR-5125
- mmu-miR-5127
- mmu-miR-669b-5p
- mmu-miR-742-3p
- mmu-miR-743a-3p
- mmu-miR-743b-3p
- mmu-miR-758-3p
- mmu-miR-7b-5p
- mmu-miR-9-5p

microRNA set: cellular response to fibroblast growth factor stimulus (GO:0044344)
